r2 part of basolateral reticular formation
Mus musculus, Enrichr library Allen Brain Atlas

Set type: genes expressed above or below the brain average in a brain structure
Resource: http://www.brain-map.org/

Up-regulated or higher (301):
Abraxas2, Adamts14, Adamtsl4, Agpat3, Aktip, Ampd2, Angpt4, Anks1, Antxr1, Anxa2, Anxa4, Ap1g2, Ap3s2, Apoa2, Arhgap15, Armcx6, Asb14, Atg2a, Atp5pf, Atp8b1, Batf, Bbx, Bcl2, Bcl2l13, C16ORF58,
C16ORF86, C18ORF8, C4ORF19, C8ORF82, C9orf72, Cacybp, Calcb, Calcr, Casp14, Cast, Cbfb, Ccdc51, Cct8, Cd151, Cd83, Cda, Cdr2, Cdv3, Cdx4, Cep164, Cept1, Cfap70, Chodl, Chpf, Clcn5,
Clec12b, Commd9, Coro2a, Crebl2, Crip3, Crppa, Crygn, Crygs, Cyp39a1, Dach2, Dbh, Dcun1d1, Ddx47, Dguok, Dipk1a, Dis3l, Dmp1, Dmrta1, Dnpep, Dock11, Dtd1, Dtx3l, E4f1, Ebpl, Eef1akmt2,
Eef1e1, Eif1ax, Eif3k, Ell3, Emx2, Eral1, Esyt1, Exosc4, Eya2, Fabp1, Fancm, Fbxl18, Fbxw10, Fkbp11, Fndc8, Fyttd1, Gal, Gbp2, Gcsh, Gem, Gfus, Gga3, Ghr, Gimap1-gimap5, Glb1,
Glra2, Glra4, Glrx3, Gpx3, Gsdmd, Gsdme, Gstm3, Gsto1, Hao1, Hars1, Hcrtr1, Hddc2, Hepacam2, Hexd, Hmx1, Iah1, Iars2, Idh1, Idi1, Igsf10, Igsf5, Insl6, Itm2a, Itpr3, Kat5,
Kcna3, Kcna7, Kcnj1, Kcnj12, Kcnj14, Kctd21, Kif12, Kif3a, Klf1, Krt16, Larp4, Layn, Lgr4, Lipt2, Lrrc27, Lrrc69, Lrsam1, Lsm5, Lyg2, Lyzl4, Maoa, Mcam, Mettl15, Mgarp, Mif,
Mkrn2, Mnx1, Mrm3, Mrpl18, Mrpl19, Mrps18c, Mvk, Nbas, Nfkbib, Nif3l1, Ninj1, Nipbl, Nit2, Npas1, Npnt, Nsdhl, Nsmaf, Nucb1, Or4b1, Orai1, Osgin2, Ovgp1, P2rx5, P2rx6, Pafah1b3,
Parn, Parva, Pdcl3, Pde12, Pdgfd, Peli3, Pgd, Pgm1, Pgm3, Phb1, Phip, Phox2a, Phox2b, Pif1, Plau, Plcxd3, Plekha8, Plekhn1, Plin5, Rpa2, Ppcs, Ppef1, Ppl, Ppp2r2a, Prkar2a,
Psmd5, Tns1, Rab33b, Rac3, Ramac, Ranbp1, Rassf6, Rbak, Reg3a, Rel, Retsat, Rhbdd3, Rida, Rassf4, Rinl, Rnf183, Rp1, Rpp14, Rraga, Rrp15, S100a10, S100a9, S100b, Sall1, Sc5d,
Scamp1, Scgb3a1, Scrib, Sec23a, Senp5, Serpine1, Sgpp2, Shisal2b, Skap2, Slc10a4, Slc18a3, Slc1a4, Slc23a3, Slc25a39, Slc35a3, Slc35f2, Slc4a9, Slc6a2, Sncg, Snrpb2, Snrpd3, Spaca3, Spr, Spsb2, Stat2,
Stk31, Stk32a, Stx17, Surf2, Svopl, Sycp2, Sync, Tab3, Taf5, Tcirg1, Tcta, Tff3, Thrsp, Timm10, Tmem121, Tmem192, Tmem207, Tmem208, Tmem41b, Tmem61, Tmem62, Tmem86b, Tnks, Tonsl, TPD52L3,
Trim24, Trim7, Trim72, Tspan12, Ttc23l, Ttc9c, Ttf2, Ube2v2, Ublcp1, Ubr1, Upp2, Usp39, Usp8, Uts2, Vamp4, Vat1, Vegfd, Xk, Yars1, Yars2, Zcrb1, Zfp654, ZNF420, ZNF449, ZNF764,
Znhit1

Down-regulated or lower (300):
Pou4f3, Boll, Tceal7, Frem1, Cstf3, Slc26a3, Zfp865, Ascl2, Rhbg, Opn3, Prelid2, St14, Nat8b-ps, Egr3, Pof1b, Taf12, Spata25, Marchf4, Iqgap2, Dlgap1, Fras1, Islr, KIAA2022, Pate2, Plxnc1,
Ptpn7, Otud6a, Aqr, Llgl2, Kcnk7, Arx, Epor, Gins2, Agpat2, Kcnip2, Myl12b, Opn4, Hes5, Abcb7, Pcdhga11, Pcsk4, L3mbtl3, Polq, Slc6a18, Ccl25, Terb1, Cry1, Fermt1, Hnrnph3, Ccdc15,
Smpd3, Chrna10, Hrh2, SAA2-SAA4, Il17re, Cdk5r1, Unk, Ucma, Pheta2, Dusp6, Bmp2, Dhtkd1, Cldn14, Il34, Cradd, Rs1, Rpl27, Tm9sf1, Zp2, Dpy19l3, Hspa1l, Grb7, Gng10, Cdc25c, Zbtb37,
Pdx1, Cecr2, Jam2, Rbm44, Lrr1, Itga8, C3ar1, Cysltr2, Msl1, Snx33, Itga1, Cpa3, Islr2, Pcdhga12, Or51d1, Retn, Asxl3, Foxg1, Hmgb4, Myod1, E2f5, Ccr8, Camk2a, Mki67, Frmd6,
Sh3yl1, Atoh8, Traip, Egfl6, Ramp1, Timp1, Gsc2, Lep, ZNF267, Gabrd, Tyrp1, Fkbp10, Syt10, Pcdhgc5, Asb2, Mfge8, Nxph2, Twist2, Bahcc1, Rangrf, Pigw, Alg3, Kcnf1, Adam29, Ercc8,
Unc5c, Teddm1a, Foxj2, Lims2, OR1I1, Ticam1, Ajap1, Slc10a1, Fam110d, OR7C1, Dennd10, Cybb, Tmem114, Cd37, ZNF613, Gpr146, Pcdhgc3, Ccdc63, Klhl3, Calb1, Lif, Txndc2, Kcnj2, Fzd3, Sytl4,
Trat1, Fcgbp, Cnih3, Cd109, Or10p1, Srpk3, Cnfn, Cyp26a1, Il13ra1, Smtn, Samd5, Mfrp, Slc12a4, Cck, Unc5d, Ets2, Arl4a, Baz1a, Susd5, Cyp17a1, Aqp2, Wipf1, UGT2B7, Lhx2, Cth,
Coq8b, Pcdhgb6, Marveld1, Nt5c2, Hrh4, Smagp, Kctd16, Pcdha7, Gpr33, Irf5, Mef2c, ZNF7, Foxa1, Kcng3, H2ac15, Il16, Arid5a, Slc6a16, Or10a2, Spns3, Oip5, C21ORF62, P2ry6, Prr15l, Pcdhga10,
Egln3, Alpi, Rorb, Sec63, Aif1, Cd300c, Ccnd2, Slc6a6, Efcab6, Tom1l1, Gabra4, Hk3, Tdo2, Ptgs2, Iyd, Hscb, Sox14, Mfsd2b, Slc24a1, Dytn, Foxl1, Hic1, Osmr, Hes1, C4ORF47,
Fmo5, Zc3h6, Plk5, Rnase12, Bsx, Wt1, Ap4m1, Gdf6, Gldc, Vax1, Nek11, Pbx1, Hoxa7, Adam20, Zfp473, Dagla, Bpifa3, Pkdrej, Hivep2, Cfb, Lama4, Sypl2, Slc13a1, DEFB116, Adra2b,
Cldn19, Grtp1, Pcdhga7, Slmap, Gpr15, Rasl11a, Btg2, Spam1, Izumo1r, Slc17a4, Rtn4rl1, Ephx3, Knl1, Dsc3, Hoxc12, CYP3A7, Unc93a, Wbp2nl, Tbc1d21, Tmem245, Reg3g, Klf4, Prg2, Tnrc18, Lrtm1,
Kmo, Pkn2, Mei1, Crhr2, Cnn2, C6ORF15, Krt15, Mpzl1, AKR1C4, A1cf, Fezf1, ZNF616, Cst11, Gpr20, Man1c1, Slc12a1, Map7d3, Mmp21, Ppm1d, Ccng1, Krtcap3, Arl13a, Rnase13, En2, Fsd2
